GO term: positive regulation of smooth muscle contraction
Species: Mus musculus
Database: Gene Ontology annotations
Description: Any process that activates or increases the frequency, rate or extent of smooth muscle contraction.
Identifier: GO:0045987
Synonyms: up regulation of smooth muscle contraction; up-regulation of smooth muscle contraction; upregulation of smooth muscle contraction
Parent terms: is a regulation of smooth muscle contraction; is a positive regulation of muscle contraction
Regulates: positively regulates smooth muscle contraction
Child terms with annotated genes: positive regulation of hindgut contraction (2); positive regulation of uterine smooth muscle contraction (9); positive regulation of gastro-intestinal system smooth muscle contraction (7); positive regulation of vascular associated smooth muscle contraction (4)
Aspect: biological process
Evidence codes: IBA biological aspect of ancestor; IDA direct assay; IEA electronic annotation; IMP mutant phenotype; ISO sequence orthology; ISS sequence or structural similarity

Genes annotated directly (12):
- Ada (adenosine deaminase): acts upstream of or within, IMP (positively regulates smooth muscle contraction) PMID:18340377
- Adra1a (adrenergic receptor, alpha 1a): involved in, IDA PMID:21335239; ISO
- Chrm3 (cholinergic receptor, muscarinic 3, cardiac): acts upstream of or within, IDA (positively regulates smooth muscle contraction) PMID:12925702 | involved in, IEA
- Edn1 (endothelin 1): acts upstream of or within, IDA (positively regulates smooth muscle contraction) PMID:8010105 | involved in, IBA; ISO; IEA
- Edn2 (endothelin 2): acts upstream of or within, IDA (positively regulates smooth muscle contraction) PMID:2768235 | involved in, IBA; ISO
- Edn3 (endothelin 3): involved in, IBA
- F2r (coagulation factor II thrombin receptor): involved in, ISS; ISO
- Itga2 (integrin alpha 2): involved in, ISO; IEA
- Nmu (neuromedin U): involved in, IBA; ISO; IEA
- Npnt (nephronectin): involved in, IMP PMID:21335239
- Prok2 (prokineticin 2): involved in, ISS; IEA; ISO
- Tbxa2r (thromboxane A2 receptor): acts upstream of or within, IDA (positively regulates smooth muscle contraction) PMID:12925702

Genes annotated directly: involved in, ISO (4):
Ptafr, Ptgs1, Ptgs2, Rhoa

Genes annotated directly: involved in, IEA; ISO (4):
- Cttn (cortactin)
- Myocd (myocardin)
- Sphk1 (sphingosine kinase 1)
- Srf (serum response factor)

Further genes annotated to more specific terms (17):
- Ghsr (growth hormone secretagogue receptor)
- Lck (lck proto-oncogene, Src family tyrosine kinase)
- Abat (4-aminobutyrate aminotransferase)
- Spx (spexin hormone)
- Gper1 (G protein-coupled estrogen receptor 1)
- Adra2b (adrenergic receptor, alpha 2b)
- Kit (Kit proto-oncogene receptor tyrosine kinase)
- Tacr3 (tachykinin receptor 3)
- Mylk (myosin, light polypeptide kinase)
- Oxtr (oxytocin receptor)
- Ptger3 (prostaglandin E receptor 3 (subtype EP3))
- Oxgr1 (oxoglutarate (alpha-ketoglutarate) receptor 1)
- Tacr1 (tachykinin receptor 1)
- Oxt (oxytocin)
- Tacr2 (tachykinin receptor 2)
- Pawr (pro-apoptotic WT1 regulator)
- Ghrl (ghrelin)
